ZNF335 (zinc finger protein 335) (part 2 of 3)
Homo sapiens, GTRD 20.06

Method: at least one ChIP-seq meta-cluster of the factor in the promoter, -1000 to +100 bp from the transcription start site

Bound genes, continued:
ENSG00000259784, ENSG00000259786, ENSG00000259788, ENSG00000259843, ENSG00000259863, ENSG00000259984, ENSG00000260007, ENSG00000260018, ENSG00000260093, ENSG00000260213, ENSG00000260281, ENSG00000260404, ENSG00000260475, ENSG00000260493, ENSG00000260526, ENSG00000260537, ENSG00000260584, ENSG00000260641, ENSG00000260657, ENSG00000260669, ENSG00000260714, ENSG00000260729, ENSG00000260742, ENSG00000260778, ENSG00000260806,
ENSG00000260992, ENSG00000261147, ENSG00000261220, ENSG00000261348, ENSG00000261423, ENSG00000261459, ENSG00000261514, ENSG00000261553, ENSG00000261717, ENSG00000261884, ENSG00000261886, ENSG00000262001, ENSG00000262099, ENSG00000262481, ENSG00000262539, ENSG00000262633, ENSG00000262728, ENSG00000263020, ENSG00000263063, ENSG00000263212, ENSG00000263627, ENSG00000263829, ENSG00000263884, ENSG00000264527, ENSG00000264538,
ENSG00000264860, ENSG00000264920, ENSG00000265008, ENSG00000265257, ENSG00000265451, ENSG00000265818, ENSG00000265916, ENSG00000266050, ENSG00000266149, ENSG00000266929, ENSG00000266933, ENSG00000266969, ENSG00000266989, ENSG00000267001, ENSG00000267059, ENSG00000267120, ENSG00000267191, ENSG00000267278, ENSG00000267280, ENSG00000267321, ENSG00000267322, ENSG00000267325, ENSG00000267334, ENSG00000267340, ENSG00000267360,
ENSG00000267395, ENSG00000267416, ENSG00000267475, ENSG00000267530, ENSG00000267581, ENSG00000267618, ENSG00000267676, ENSG00000267751, ENSG00000267760, ENSG00000267952, ENSG00000268173, ENSG00000268400, ENSG00000268744, ENSG00000268750, ENSG00000268790, ENSG00000269145, ENSG00000269303, ENSG00000269307, ENSG00000269403, ENSG00000269476, ENSG00000269514, ENSG00000269533, ENSG00000269776, ENSG00000269800, ENSG00000269859,
ENSG00000269961, ENSG00000270090, ENSG00000270136, ENSG00000270299, ENSG00000270344, ENSG00000270419, ENSG00000270504, ENSG00000270562, ENSG00000270604, ENSG00000270607, ENSG00000270673, ENSG00000270876, ENSG00000271040, ENSG00000271109, ENSG00000271200, ENSG00000271443, ENSG00000271707, ENSG00000271741, ENSG00000271857, ENSG00000271938, ENSG00000271949, ENSG00000272081, ENSG00000272086, ENSG00000272139, ENSG00000272145,
ENSG00000272146, ENSG00000272162, ENSG00000272192, ENSG00000272195, ENSG00000272297, ENSG00000272384, ENSG00000272442, ENSG00000272459, ENSG00000272476, ENSG00000272556, ENSG00000272617, ENSG00000272645, ENSG00000272657, ENSG00000272741, ENSG00000272884, ENSG00000272916, ENSG00000272931, ENSG00000272980, ENSG00000272994, ENSG00000273062, ENSG00000273084, ENSG00000273189, ENSG00000273217, ENSG00000273249, ENSG00000273299,
ENSG00000273472, ENSG00000273654, ENSG00000273674, ENSG00000273734, ENSG00000273784, ENSG00000273998, ENSG00000274086, ENSG00000274259, ENSG00000274269, ENSG00000274322, ENSG00000274605, ENSG00000274642, ENSG00000274775, ENSG00000275038, ENSG00000275294, ENSG00000275559, ENSG00000275645, ENSG00000275674, ENSG00000276089, ENSG00000276116, ENSG00000276185, ENSG00000276302, ENSG00000276386, ENSG00000276496, ENSG00000276538,
ENSG00000276685, ENSG00000277072, ENSG00000277108, ENSG00000277142, ENSG00000277460, ENSG00000277583, ENSG00000277764, ENSG00000277966, ENSG00000278822, ENSG00000278934, ENSG00000278982, ENSG00000278986, ENSG00000279063, ENSG00000279114, ENSG00000279174, ENSG00000279243, ENSG00000279257, ENSG00000279450, ENSG00000279491, ENSG00000279539, ENSG00000279584, ENSG00000279613, ENSG00000279641, ENSG00000279708, ENSG00000279799,
ENSG00000280046, ENSG00000280132, ENSG00000280177, ENSG00000280186, ENSG00000280194, ENSG00000280229, ENSG00000280331, ENSG00000280367, ENSG00000280417, ENSG00000280426, ENSG00000280440, ENSG00000280778, ENSG00000280890, ENSG00000281010, ENSG00000281620, ENSG00000282527, ENSG00000282827, ENSG00000282836, ENSG00000282933, ENSG00000282996, ENSG00000283010, ENSG00000283189, ENSG00000283224, ENSG00000283234, ENSG00000283269,
ENSG00000283403, ENSG00000283563, ENSG00000283619, ENSG00000283635, ENSG00000283663, ENTPD1-AS1, ENTPD4, ENTPD5, ENTPD6, ENTPD7, ENY2, EOLA2-DT, EOMES, EP300, EP300-AS1, EP400P1, EPB41, EPB41L1, EPB41L3, EPB41L4B, EPC1, EPC1-AS1, EPCIP-AS1, EPHA2, EPHA5,
EPHA5-AS1, EPHA6, EPHB2, EPHB3, EPHB6, EPHX1, EPM2A-DT, EPM2AIP1, EPN3, EPPK1, EPS15L1, EPS8, EPS8L1, EPS8L2, ERAP1, ERC1, ERCC1, ERCC5, ERCC8, ERF, ERG, ERI2, ERLEC1, ERO1B, ERP29,
ERP44, ERVK3-1, ESAM, ESCO1, ESD, ESPL1, ESPN, ESR2, ESRP2, ESRRA, ESS2, ESYT1, ESYT2, ETFA, ETNK2, ETS1, ETV1, ETV2, ETV3, ETV4, ETV6, EVA1A, EVA1B, EVC, EVI5,
EVI5L, EVL, EXD2, EXOC3, EXOC4, EXOSC1, EXOSC3, EXOSC5, EXOSC7, EXT1, EXTL2, EXTL3, EXTL3-AS1, EYA3, F11R, F12, F2RL2, F3, FA2H, FAABTP, FAAP100, FAAP20, FABP3, FABP5, FADS1,
FADS2, FADS3, FAF1, FAHD1, FAHD2A, FAIM, FAIM2, FAM110A, FAM110C, FAM111B, FAM114A1, FAM114A2, FAM117B, FAM120A, FAM120AOS, FAM120B, FAM120C, FAM131B, FAM133A, FAM133B, FAM13A, FAM149A, FAM163A, FAM167A, FAM168A,
FAM168B, FAM171A2, FAM174A, FAM174A-DT, FAM174C, FAM184A, FAM187A, FAM193B, FAM204A, FAM20A, FAM20B, FAM216A, FAM21EP, FAM220A, FAM222A, FAM222B, FAM227B, FAM228B, FAM234A, FAM241B, FAM24B, FAM32A, FAM50A, FAM53B, FAM76A,
FAM78B, FAM81A, FAM86B1, FAM86GP, FAM86JP, FAM86KP, FAM89A, FANCB, FANCE, FANCI, FANK1, FAR2, FARP1, FARP2, FARS2, FARSB, FASTK, FAT1, FAU, FBF1, FBH1, FBLL1, FBLN7, FBRS, FBRSL1,
FBXL12, FBXL17, FBXL18, FBXL19, FBXL2, FBXL3, FBXL4, FBXL5, FBXL6, FBXL7, FBXL9P, FBXO15, FBXO17, FBXO21, FBXO24, FBXO25, FBXO30, FBXO31, FBXO33, FBXO34, FBXO34-AS1, FBXO41, FBXO48, FBXO7, FBXO9,
FBXW11, FBXW5, FBXW7, FBXW8, FBXW9, FCHO2, FCHSD2, FCRLA, FCSK, FDFT1, FDX1, FEM1B, FEM1C, FEN1, FENDRR, FERMT1, FERMT2, FEV, FGD5-AS1, FGD6, FGF11, FGF13, FGF13-AS1, FGF14-AS2, FGF14-IT1,
FGF21, FGF5, FGF8, FGF9, FGFR1, FGFR1OP2, FGFRL1, FHIP1A-DT, FHIP1B, FHIP2B, FHL1, FHL3, FHOD1, FHOD3, FIBCD1, FIGN, FIGNL2-DT, FILIP1L, FIRRM, FIS1, FITM2, FJX1, FKBP1A, FKBP2, FKBP4,
FKBP5, FKBP7, FLCN, FLG-AS1, FLJ33534, FLJ38576, FLNA, FLNC-AS1, FLOT2, FLT3LG, FLT4, FLYWCH1, FLYWCH2, FMC1, FMNL2, FMR1, FMR1-AS1, FN3KRP, FNBP1, FNBP1L, FNDC1-AS1, FNDC5, FNIP1, FNIP2, FNTA,
FO704657.1, FOSB, FOSL2, FOXA1, FOXA2, FOXC1, FOXC2, FOXD3, FOXD3-AS1, FOXF1, FOXF2, FOXI3, FOXJ1, FOXJ2, FOXJ3, FOXK2, FOXL1, FOXN3, FOXO1, FOXO3, FOXO4, FOXP1, FOXP2, FOXP4, FOXP4-AS1,
FPGS, FRA10AC1, FREM1, FRG1HP, FRMD4B, FRMD8, FRS2, FRS3, FST, FSTL3, FSTL5, FTH1, FTSJ1, FUBP3, FUNDC1, FURIN, FUT1, FUT8, FUZ, FXYD3, FXYD7, FYCO1, FZD5, FZD8, FZD9,
FZR1, G0S2, G3BP1, G3BP2, GAA, GAB1, GAB2, GABARAP, GABARAPL1, GABARAPL2, GABBR1, GABBR2, GABPA, GABPB2, GABRA6, GABRB2, GAD2, GADD45B, GADD45G, GADD45GIP1, GALK1, GALNT1, GALNT10, GALNT12, GALNT2,
GALNT6, GALNT7, GALNT7-DT, GALNTL5, GANAB, GANC, GAPVD1, GARIN5A, GARNL3, GARRE1, GART, GAS1, GAS1RR, GAS2, GAS2L1, GAS2L3, GAS6-DT, GAS7, GASK1A, GATA2, GATA3, GATA4, GATA6, GATA6-AS1, GATAD2A,
GATAD2B, GATD1, GATD1-DT, GBF1, GCA, GCC2-AS1, GCDH, GCGR, GCH1, GCHFR, GCLM, GCNT2, GDF11, GDF5, GDF6, GDI1, GDNF, GDPGP1, GET4, GFER, GFI1, GFOD1, GFPT1, GFPT2, GFRA1,
GFRA2, GFY, GGA1, GGA2, GGA3, GGCTP1, GGH, GGN, GGT1, GGTA1, GHR, GHRHR, GID4, GINM1, GINS1, GINS2, GINS3, GIRGL, GJB2, GJB6, GJC1, GK, GK5, GLA, GLB1,
GLB1L, GLDN, GLG1, GLI2, GLI3, GLI4, GLIPR1L1, GLRX5, GLT8D1, GLT8D2, GLUD1, GLUD1P2, GLUL, GLYATL1, GLYCTK, GLYR1, GM2A, GMDS-DT, GMEB1, GMEB2, GMFG, GMNN, GMPPB, GMPR, GNA11,
GNA12, GNA13, GNAI2, GNAL, GNAO1, GNAO1-DT, GNAZ, GNB1L, GNB2, GNB5, GNE, GNG10, GNG5, GNL1, GNL3, GNPDA1, GOLGA5, GOLGA8B, GOLIM4, GOLM2, GOLPH3, GON7, GOPC, GORAB, GORAB-AS1,
GOSR2, GOT1, GOT1-DT, GPAA1, GPALPP1, GPAM, GPANK1, GPAT4, GPATCH2L, GPATCH4, GPBP1, GPBP1L1, GPCPD1, GPD1, GPD2, GPHN, GPHRA, GPI, GPLD1, GPN2, GPN3, GPR101, GPR12, GPR137, GPR137B,
GPR137C, GPR157, GPR161, GPR3, GPR6, GPR68, GPR83, GPR85, GPRASP3, GPRC5A, GPRC5C, GPRIN1, GPRIN3, GPS1, GPS2, GPSM1, GPSM2, GPX1, GPX3, GPX4, GPX8, GRAMD1A, GRB10, GRB14, GRIA2,
GRIFIN, GRIN2C, GRIN3B, GRK4, GRK5, GRK6, GRM2, GRM8, GRP, GRSF1, GRTP1, GSDMD, GSE1, GSK3A, GSK3B, GSK3B-DT, GSKIP, GSR, GSS, GSTCD, GSTZ1, GTF2A2, GTF2B, GTF2E1, GTF2E2,
GTF2H3, GTF2IP12, GTF2IP4, GTF3C4, GTF3C5, GTF3C6, GTPBP2, GTPBP3, GTPBP8, GTSE1, GTSE1-DT, GUCD1, GUCY1A2, GUK1, GUSBP1, GUSBP2, GVQW3, GXYLT1, GXYLT2, GYG1, GZF1, H1-10, H1-2, H2AC20, H2AC6,
H2AZ2-DT, H2BC12, H2BC15, H2BC21, H2BC4, H3-3B, H4C1, H4C16, H4C3, H4C8, HACD1, HACD2, HADHA, HADHB, HAGHL, HAP1, HAPSTR1, HAR1B, HARBI1, HARS1, HARS2, HAS2-AS1, HAS3, HAT1, HAUS8,
HBA2, HBEGF, HBQ1, HCFC1, HCFC2, HCG18, HCG25, HCN3, HCP5, HCRTR1, HDAC10, HDAC11, HDAC11-AS1, HDAC2, HDAC3, HDAC4, HDAC4-AS1, HDAC5, HDAC6, HDAC9, HDGF, HDGFL2, HDGFL3, HDHD2, HDHD3,
HDHD5, HDHD5-AS1, HDLBP, HEATR5A, HEATR5A-DT, HEATR6, HEBP1, HECTD1, HECTD2, HECTD3, HECTD4, HECW2, HELB, HELQ, HELZ, HELZ2, HEMK1, HENMT1, HERC2P9, HERC3, HERC5, HERPUD2, HERPUD2-AS1, HES2, HEXA,
HEXA-AS1, HEXIM2, HEY1, HEY2, HEY2-AS1, HFM1, HGH1, HGS, HGSNAT, HHIP, HHIP-AS1, HIBADH, HIC1, HID1, HIF1A, HIGD1A, HIGD2B, HINFP, HINT2, HIPK2, HIPK3, HIRA, HIST2H2AA3, HIST2H2AA4, HIVEP1,
HIVEP3, HK1, HK2, HLA-B, HLA-DMB, HLA-E, HLCS, HLCS-AS1, HLF, HLTF, HLX, HM13, HM13-AS1, HMBOX1, HMCES, HMCN1, HMG20B, HMGA1, HMGA2, HMGB1, HMGB2, HMGB3, HMGCL, HMGCLL1, HMGCR,
HMGN1, HMGN3, HMGN3-AS1, HMGN4, HMGXB3, HMMR, HMX1, HMX2, HMX3, HNRNPA0, HNRNPA2B1, HNRNPAB, HNRNPDL, HNRNPF, HNRNPH1, HNRNPL, HNRNPLL, HNRNPUL1, HNRNPUL2, HNRNPUL2-BSCL2, HOMER2, HOMER3, HOMEZ, HOOK1, HOOK2,
HOOK3, HOXA-AS3, HOXA10, HOXA10-AS, HOXA11, HOXA3, HOXA9, HOXB-AS1, HOXB2, HOXB3, HOXB5, HOXC-AS2, HOXC13, HOXC4, HOXC6, HOXD10, HOXD13, HPCAL1, HPCAL4, HPS4, HPS6, HPSE2, HRAS, HRH1, HRH2,
HRH3, HRK, HROB, HS2ST1, HS3ST3A1, HS6ST1, HSBP1, HSD11B1L, HSD17B1-AS1, HSF1, HSF2, HSF2BP, HSP90AA1, HSPA12A, HSPA14, HSPA1B, HSPA4L, HSPA9, HSPB1, HSPBP1, HSPG2, HSPH1, HTATIP2, HTATSF1, HTD2,
HTR3A, HTR7, HTR7P1, HTT, HUNK, HUWE1, HYAL3, HYCC1, HYKK, HYOU1, IBA57, IBA57-DT, ICA1L, ICE1, ICMT, ICMT-DT, IDE, IDH2, IDS, IDUA, IER3, IER5, IER5L, IFFO2, IFI30,
IFIT5, IFNAR2, IFNGR2, IFRD1, IFT140, IFT172, IFT25, IFT70B, IFT74, IFT74-AS1, IGF1R, IGF2, IGF2-AS, IGF2BP3, IGFBP2, IGFBP3, IGFBP6, IGFBP7-AS1, IGSF3, IGSF9, IK, IKBKE, IL12A, IL12A-AS1, IL13RA1,
IL15, IL15RA, IL17RB, IL17RD, IL20RA, IL23A, IL4I1, IL6R, IL7, ILRUN-AS1, IMMP2L, IMMT, IMP3, IMP4, IMPACT, IMPDH1, INCA1, ING1, ING2, ING5, INHA, INIP, INKA2, INKA2-AS1, INO80B,
INO80B-WBP1, INO80D, INPP1, INPP4A, INPP5K, INSIG1, INSYN2A, INSYN2B, INTS1, INTS11, INTS13, INTS2, INTS6, INTS6-AS1, INTS8, INTS9, INTU, INVS, IP6K1, IPCEF1, IPO13, IPO5, IPO7, IPO8, IPO9,
IPO9-AS1, IPPK, IQCE, IQCH-AS1, IQCK, IQGAP1, IQSEC1, IQSEC2, IQUB, IREB2, IRF1, IRF2BP1, IRF2BP2, IRF2BPL, IRF4, IRF5, IRGQ, IRS4, IRX3, IRX4, ISG20, ISG20L2, ISL1, ISL1-DT, ISL2,
ISLR2, ISOC1, ISOC2, IST1, ITCH, ITFG1, ITFG2-AS1, ITGA1, ITGA2, ITGA3, ITGA7, ITGA8, ITGAE, ITGAV, ITGB1, ITGB1-DT, ITGB1BP1, ITGB3BP, ITGB8, ITIH5, ITK, ITM2B, ITM2C, ITPA, ITPK1,
ITPKB, ITPR1, ITPR1-DT, ITPR2, ITPRID2, ITPRIP, ITSN1, IWS1, IZUMO1, IZUMO4, JADE1, JADE2, JAK2, JAK3, JAKMIP1-DT, JAKMIP2-AS1, JAM3, JCAD, JDP2, JMJD1C-AS1, JMJD6, JOSD1, JPT1, JTB, JTB-DT,
KANK1, KANSL1, KANSL1L, KANSL2, KARS1, KAT14, KAT2B, KAT6B, KATNAL1, KATNB1, KATNIP, KAZALD1, KAZALD1-DT, KAZN, KBTBD11, KBTBD11-OT1, KBTBD3, KBTBD6-DT, KBTBD8, KC6, KCMF1, KCNA1, KCNA7, KCNAB2, KCNB1,
KCNC3, KCNG1, KCNH1, KCNH2, KCNH7, KCNIP2, KCNIP3, KCNIP4, KCNJ10, KCNJ11, KCNJ2, KCNJ5, KCNJ6, KCNK1, KCNK10, KCNK13, KCNK2, KCNK3, KCNK6, KCNK9, KCNMA1, KCNMB4, KCNN2, KCNQ1, KCNQ2,
KCNQ3, KCNQ4, KCNS3, KCTD1, KCTD10, KCTD11, KCTD12, KCTD17, KCTD19, KCTD2, KCTD20, KCTD6, KCTD7, KDELR2, KDELR3, KDM1A, KDM1B, KDM2B, KDM3A, KDM4A, KDM4B, KDM4C, KDM5B, KDM5C, KDM8,
KDSR, KGD4, KHDC1, KHDC1-AS1, KHK, KIAA0040, KIAA0232, KIAA0930, KIAA1191, KIAA1217, KIAA1328, KIAA1549, KIAA1671, KICS2, KIF13A, KIF13B, KIF14, KIF17, KIF18B, KIF1B, KIF1C, KIF20A, KIF20B, KIF26A, KIF5C,
KIF9, KIFAP3, KIFC3, KIN, KIRREL2, KIZ, KLC1, KLC2, KLF13, KLF14, KLF2-DT, KLF4, KLF7, KLHDC10, KLHDC2, KLHDC4, KLHDC8A, KLHDC8B, KLHDC9, KLHL10, KLHL11, KLHL12, KLHL17, KLHL18, KLHL2,
KLHL20, KLHL21, KLHL22, KLHL24, KLHL25, KLHL27, KLHL3, KLHL36, KLHL42, KLHL7, KLK4, KLRG2, KMO, KMT2B, KMT2E, KMT5A, KMT5B, KMT5C, KNDC1, KNL1, KNOP1, KPNA1, KPNA2, KPNA3, KPNA6,
KRABD3, KRABD4, KRAS, KRCC1, KRIT1, KRT10-AS1, KRT17, KRT18P55, KRT19, KRT8, KSR1, KSR2, KTN1, KTN1-AS1, KXD1, L2HGDH, L3MBTL1, L3MBTL4, LACTB, LACTB2, LACTB2-AS1, LACTBL1, LAGE3, LAIR1, LAMB3,
LAMP3, LAMTOR2, LAMTOR4, LAP3, LAPTM4A, LARGE1, LARGE1-AS1, LARP1, LARP1B, LARP4B, LARP4B-DT, LARP6, LARP7, LATS2, LBHD1, LBR, LBX1, LBX1-AS1, LCA5L, LCDR, LCIIAR, LCMT1, LCMT1-AS1, LCMT2, LCP1,
LDAF1, LDHA, LDHB, LDLRAD4, LDLRAP1, LEF1, LEF1-AS1, LEMD1, LEMD2, LEPR, LEPROT, LETM2, LFNG, LGALS3BP, LGI2, LGI4, LGR4, LGR4-AS1, LGR5, LHB, LHFPL2, LHFPL4, LHFPL5, LHFPL6, LHX1,
LHX1-DT, LHX2, LHX6, LIF, LIG3, LIG4, LIMD1, LIMD2, LIMK1, LIMK2, LIN28B-AS1, LIN52, LIN9, LINC-PINT, LINC00240, LINC00327, LINC00339, LINC00466, LINC00472, LINC00592, LINC00602, LINC00612, LINC00620, LINC00629, LINC00652,
LINC00662, LINC00665, LINC00857, LINC00869, LINC00881, LINC00908, LINC00910, LINC00921, LINC00933, LINC00937, LINC00957, LINC01003, LINC01010, LINC01089, LINC01115, LINC01116, LINC01124, LINC01128, LINC01132, LINC01140, LINC01145, LINC01235, LINC01315, LINC01336, LINC01356,
LINC01409, LINC01431, LINC01451, LINC01511, LINC01535, LINC01547, LINC01586, LINC01607, LINC01619, LINC01703, LINC01730, LINC01750, LINC01770, LINC01780, LINC01844, LINC01852, LINC02009, LINC02026, LINC02028, LINC02068, LINC02159, LINC02166, LINC02205, LINC02210, LINC02210-CRHR1,
LINC02352, LINC02356, LINC02366, LINC02453, LINC02458, LINC02473, LINC02482, LINC02506, LINC02609, LINC02613, LINC02614, LINC02709, LINC02722, LINC02723, LINC02749, LINC02777, LINC02831, LINC02889, LINC02901, LINC02987, LINC03014, LINC03015, LINC03100, LINC03143, LINC03235,
LINGO1, LINS1, LIPA, LIPT2, LIPT2-AS1, LITAF, LITATS1, LIX1, LIX1L-AS1, LMAN2, LMCD1, LMF1, LMNA, LMNB1, LMNB1-DT, LMNTD1, LMNTD2, LMO4, LMO7, LMO7-AS1, LMTK2, LMTK3, LMX1B-DT, LNC-LBCS, LNCOC1,
LNCTAM34A, LNP1, LNX2, LOC100129434, LOC100288637, LOC100419318, LOC100419928, LOC100421116, LOC100422519, LOC100506235, LOC100507250, LOC101927164, LOC101927344, LOC101927495, LOC101927608, LOC101927993, LOC101928053, LOC101928450, LOC101928796, LOC101928894, LOC101929073, LOC101929566, LOC101929609, LOC102723324, LOC102723701,
LOC102724087, LOC105369167, LOC105370947, LOC105371062, LOC105372165, LOC105372253, LOC105372295, LOC105372430, LOC105372480, LOC105372705, LOC105372990, LOC105376060, LOC105377198, LOC105378289, LOC124900193, LOC124900217, LOC124900275, LOC124900372, LOC124900375, LOC124900430, LOC124902108, LOC124902280, LOC124902453, LOC124903031, LOC124903398,
LOC124903629, LOC124903670, LOC124904039, LOC124904048, LOC124904411, LOC124904642, LOC124904890, LOC124904917, LOC124906712, LOC124907725, LOC124907890, LOC124909376, LOC127814295, LOC389199, LOC401442, LOC646012, LOC729654, LONP1, LONRF2, LONRF2P1, LOX, LPCAT1, LPCAT3, LPCAT4, LPGAT1,
LPGAT1-AS1, LPIN2, LPIN3, LPO, LPP, LPXN, LRATD1, LRCH3, LRCH4, LRFN3, LRFN4, LRIG1, LRIG2, LRIG2-DT, LRIG3, LRP1, LRP11, LRP12, LRP1B, LRP3, LRP4-AS1, LRP6, LRPAP1, LRR1, LRRC1,
LRRC14, LRRC15, LRRC2, LRRC20, LRRC23, LRRC27, LRRC3-DT, LRRC36, LRRC37A3, LRRC4, LRRC40, LRRC41, LRRC45, LRRC47, LRRC49, LRRC4B, LRRC61, LRRC63, LRRC7, LRRC71, LRRC75A, LRRC75B, LRRC8B, LRRC8C, LRRC8C-DT,
LRRC8D, LRRC9, LRRCC1, LRRFIP1, LRRFIP2, LRRN1, LRRTM1, LRRTM4, LRSAM1, LRWD1, LSM14A, LSM14B, LSM2, LSM5, LSM8, LSP1, LSS, LTA4H, LTBP1, LTBP2, LTBP3, LTBP4, LTK, LTO1, LTV1,
LUC7L, LUC7L2, LUCAT1, LURAP1, LUZP1, LY6G6D, LY6K, LYNX1, LYPD5, LYPD6, LYPD6B, LYPLA2, LYRM2, LYRM4, LYRM9, LYSET, LYSMD2, LYST, LZIC, LZTR1, LZTS1, MACC1, MACF1, MACO1, MACROD1,
MACROH2A2, MADCAM1, MADD, MAEA, MAEL, MAF1, MAFF, MAFG, MAFK, MAGEE1, MAGEF1, MAGI1, MAGI2, MAGI2-AS3, MAGI3, MAGIX, MAGOHB, MAGT1, MALT1, MAML1, MAMLD1, MAN1A1, MAN1C1, MAN2B1, MANBA,
MANBAL, MANEA-DT, MANEAL, MAP1A, MAP1B, MAP1LC3B, MAP2, MAP2K3, MAP2K4, MAP2K5, MAP2K7, MAP3K1, MAP3K10, MAP3K11, MAP3K12, MAP3K13, MAP3K14, MAP3K15, MAP3K2, MAP3K2-DT, MAP3K20, MAP3K21, MAP3K3, MAP3K5, MAP3K6,
MAP3K7, MAP4, MAP4K2, MAP4K5, MAP6, MAP6D1, MAPDA, MAPK12, MAPK14, MAPK4, MAPK6, MAPK8, MAPK8IP2, MAPK8IP3, MAPK9, MAPK9-DT, MAPKAPK3, MAPKAPK5, MAPKAPK5-AS1, MAPRE3, MARCHF10, MARCHF3, MARCHF5, MARCHF6, MARCHF7,
MARCKSL1, MARK1, MARK4, MARVELD2, MAST2, MAST3, MAST4, MASTL, MAT2B, MATCAP1, MATCAP2, MATK, MATN2, MAU2, MAX, MBD2, MBD3, MBD5, MBNL1, MBNL1-AS1, MBOAT1, MBOAT2, MBOAT7, MBP, MCAT,
MCC, MCEE, MCF2, MCF2L, MCF2L2, MCIDAS, MCL1, MCM3AP-AS1, MCM4, MCM7, MCM9, MCMBP, MCOLN2, MCOLN3, MCRIP2, MCRS1, MCTP1, MCTP2, MCUB, MCUR1, MDFIC, MDGA1, MDGA2, MDM2, MDP1,
ME2, MEAF6, MEAK7, MECOM, MECP2, MED11, MED12, MED12L, MED13, MED24, MED25, MED26, MED29, MED6, MED7, MED8, MED9, MEF2A, MEF2D, MEGF10, MEGF11, MEGF9, MEIOC, MEIS1, MEIS2,
MEIS3, MEMO1P4, MEN1, MEPCE, MET, METAP1, METAP1D, METAP2, METRN, METTL15, METTL16, METTL17, METTL18, METTL21A, METTL23, METTL25B, METTL26, METTL2B, METTL3, MEX3A, MEX3B, MEX3C, MEX3D, MFAP1, MFAP3,
MFF-DT, MFGE8, MFHAS1, MFN1, MFN2, MFSD12, MFSD2A, MGA, MGAT1, MGAT4B, MGMT, MGRN1, MGST3, MIA2-AS1, MIA3, MIB1, MIB2, MICAL1, MICAL2, MICAL3, MICB, MICOS10, MICOS13, MID1, MID2,
MIEF2, MIER2, MIER3, MIF4GD, MIF4GD-DT, MIGA1, MILIP, MIMS1, MIMS2, MINAR1, MINCR, MINDY1, MINDY2, MINDY2-DT, MINK1, MIOS, MIPOL1, MIR124-1HG, MIR124-3, MIR1253, MIR1289-1, MIR17HG, MIR1915, MIR1915HG, MIR194-1,
MIR210, MIR210HG, MIR2113HG, MIR22HG, MIR3143, MIR3166, MIR3180-5, MIR3197, MIR3199-2, MIR3659HG, MIR3666, MIR3939, MIR4281, MIR4434, MIR4458HG, MIR4470, MIR4479, MIR4487, MIR449C, MIR4515, MIR4638, MIR4664, MIR4665, MIR4672, MIR4674,
MIR4710, MIR4734, MIR4787, MIR4795, MIR4999, MIR5091, MIR526A1, MIR548AL, MIR550A1, MIR550A2, MIR550B1, MIR550B2, MIR5680, MIR574, MIR5787, MIR6080, MIR6089, MIR6090, MIR615, MIR638, MIR6508, MIR659, MIR6720, MIR6768, MIR6781,
MIR6853, MIR6892, MIR7111, MIR762HG, MIR9-3HG, MIR933, MIRLET7IHG, MIS12, MISFA, MISP3, MITD1, MKI67, MKKS, MKLN1, MKLN1-AS, MKNK2, MKRN2, MLH1, MLH3, MLLT1, MLLT10, MLLT3, MLLT6, MLST8, MLYCD,
MME, MMP11, MMP15, MMP2, MMP24, MMP25, MMS19, MMS22L, MNAT1, MNT, MNX1, MOB3A, MOBP, MOCS1, MOK, MON1A, MON2, MORC3, MORF4L1, MORN1, MOSPD1, MOSPD2, MOSPD3, MOV10, MOXD1,
MPC1, MPC2, MPDU1-AS1, MPDZ, MPG, MPHOSPH10, MPHOSPH6, MPI, MPND, MPP1, MPP2, MPP3, MPPE1, MPST, MPZL1, MPZL3, MRAS, MRC2, MRFAP1L2, MRGBP, MRGPRG, MRM1, MRM2, MRM3, MRPL11,
MRPL14, MRPL15, MRPL18, MRPL21, MRPL22, MRPL24, MRPL28, MRPL30, MRPL33, MRPL34, MRPL36, MRPL38, MRPL4, MRPL40, MRPL42, MRPL43, MRPL45, MRPL46, MRPL50, MRPL52, MRPL53, MRPL54, MRPL58, MRPL9, MRPS11,
MRPS18B, MRPS18C, MRPS2, MRPS22, MRPS27, MRPS28, MRPS30, MRPS30-DT, MRPS5, MRPS6, MRPS7, MRRF, MRTFA, MRTO4, MSANTD2, MSANTD2-AS1, MSH5, MSH5-SAPCD1, MSL1, MSL2, MSL3, MSMO1, MSMP, MSRA, MSRB1,
MSRB3, MST1, MSX1, MT1F, MTA1, MTA3, MTCH2, MTCL1, MTCP1, MTF1, MTFP1, MTG2, MTHFD1L, MTHFD2, MTHFR, MTMR10, MTMR12, MTMR14, MTMR2, MTMR4, MTMR7, MTMR9, MTNAP1, MTNR1A, MTRES1,
MTREX, MTRF1, MTRFR, MTSS1, MTTP, MTUS1, MTUS1-DT, MTUS2, MTX1, MTX2, MUS81, MUTYH, MVB12B, MVK, MX1, MXD3, MXI1, MYADM, MYB, MYBL1, MYC, MYCBP2, MYCBP2-AS1, MYEF2, MYH14,
MYL12-AS1, MYL12B, MYL3, MYLIP, MYLK, MYNN, MYO15A, MYO15B, MYO18A, MYO19, MYO1A, MYO1C, MYO1D, MYO3A, MYO5C, MYO6, MYO9A, MYOF, MYOM2, MYORG, MYPOP, MYRIP, MYSM1, MZT2B, N4BP1,
N4BP2, NAA10, NAA25, NAA30, NAA35, NAA38, NAA40, NAA50, NAA60, NAA80, NAAA, NAB1, NAB2, NACC2, NADK2, NADSYN1, NAE1, NAF1, NAGLU, NAGPA, NAIF1, NALF2, NAMPT, NAMPT-AS1, NANP,
NAP1L1, NAP1L3, NAP1L4, NAPB, NAPEPLD, NARS1, NAT1, NAT10, NAT14, NAT16, NAV1, NAV2, NBEA, NBEAL2, NBN, NBPF12, NBPF14, NBPF25P, NBPF3, NBR1, NBR2, NCALD, NCAM1-AS2, NCAPD3, NCAPG2,
NCAPH, NCK2, NCKAP5L, NCLN, NCMAP, NCOA1, NCOA2, NCOA5, NCOA7, NCOR2, NCS1, NDC1, NDE1, NDFIP1, NDNF, NDRG1, NDRG2, NDRG4, NDST1, NDST2, NDST3, NDUFA10, NDUFA2, NDUFA3, NDUFAF1,
NDUFAF2, NDUFAF3, NDUFAF6, NDUFAF8, NDUFB2, NDUFB2-AS1, NDUFB8, NDUFS1, NDUFS2, NDUFS3, NDUFS6, NDUFV2, NDUFV2-AS1, NDUFV3, NECAP2, NECTIN2, NECTIN3, NEDD4, NEDD4L, NEGR1, NEIL1, NEK10, NEK6, NEK8, NEK9,
NELFA, NELFB, NELFCD, NEMF, NEO1, NEPRO-AS1, NES, NET1, NETO2, NEU1, NEUID, NEURL2, NEURL4, NEUROD2, NEUROG2-AS1, NEXMIF, NF2, NFE2, NFE2L1, NFE2L1-DT, NFE2L2, NFIA, NFIB, NFIB-AS1, NFIC,
NFIX, NFKB2, NFKBIA, NFKBIB, NFKBID, NFRKB, NFU1, NFX1, NFXL1, NFYB, NFYC, NGDN, NGRN, NHEJ1, NHERF1, NHERF2, NHLRC2, NHLRC3, NHLRC4, NIBAN1, NIBAN2, NIBAN3, NICN1, NICOL1, NID1,
NIF3L1, NIFK, NIN, NINJ2-AS1, NIP7, NIPA1, NIPA2, NIPAL3, NIPAL4, NIPSNAP2, NIT1, NIT2, NKD2, NKRF, NKX1-2, NKX2-1, NLGN1, NLGN2, NLRP12, NMB, NME2, NME3, NME5, NME6, NME9,
NMNAT1, NMRAL1, NMRK1, NMT1, NNT, NOAZFP, NOC2L, NOC4L, NOCT, NOG, NOL3, NOL4L, NOLC1, NOM1, NONO, NOP14, NOP53, NOP56, NOP58, NOP9, NOS1AP, NOS3, NOSIP, NOTCH1, NOTCH2,
NOTCH2NLA, NOVA1, NOVA1-DT, NOVA2, NOX5, NOXO1, NPAS1, NPAS3, NPC1, NPC2, NPHP3, NPHP3-AS1, NPHP4, NPPB, NPR3, NPRL3, NPTN, NPTX1, NR1D1, NR1D2, NR1H3, NR2C1, NR2C2, NR2C2AP, NR2E1,
NR2F1-AS1, NR2F2, NR2F6, NR3C1, NR4A1, NRARP, NRAV, NRDE2, NREP, NRF1, NRG1, NRG2, NRGN, NRP1, NRSN2, NRSN2-AS1, NRXN3, NSDHL, NSFL1C, NSMAF, NSMCE3, NSMCE4A, NSMF, NSUN2, NSUN4,
NT5C2, NT5C3B, NT5DC2, NT5DC3, NT5M, NTAN1, NTF4, NTHL1, NTMT1, NTN4, NTNG1, NTNG2, NTRK2, NTRK3, NTSR1, NUAK1, NUAK2, NUB1, NUBP1, NUBP2, NUCB1, NUCB1-AS1, NUDC, NUDCD1, NUDCD2,
NUDCD3, NUDT1, NUDT10, NUDT14, NUDT16L1, NUDT17, NUDT18, NUDT2, NUDT4, NUDT8, NUF2, NUFIP1, NUP107, NUP133, NUP205, NUP210, NUP43, NUP50, NUP50-DT, NUP54, NUP62, NUP85, NUP88, NUP93, NUP93-DT,
NUP98, NUSAP1, NUTF2, NUTM1, NUTM2A-AS1, NVL, NXN, NXT1, OAS3, OAT, OAZ1, OAZ3, OBI1-AS1, OBSL1, OCEL1, OCIAD1, ODAD1, ODAD2, ODAD3, ODC1, ODF2, ODR4, OGA, OLA1, OLFM1,
OLFM2, OLFML2A, OLFML2B, OLIG1, ONECUT1, OPA1, OPRK1, OPTN, ORC4, ORC5, ORMDL2, ORMDL3, OS9, OSBP2, OSBPL10, OSBPL11, OSBPL1A, OSBPL3, OSBPL5, OSCAR, OSCP1, OSGEP, OSGEPL1, OSGIN1, OSGIN2,
OSTF1, OSTM1, OTOP2, OTUD1, OTUD4, OTUD5, OTUD6B, OTUD7A, OTULIN, OTULIN-DT, OVOL2, OVOS2P, OXLD1, OXSR1, P2RX4, P2RX5, P3H1, P3H3, P4HA3-AS1, P4HB, P4HTM, PA2G4, PABIR2, PABPC1, PABPC4,
PACC1, PACRGL, PACS1, PACSIN2, PACSIN3, PAF1, PAFAH1B1, PAFAH1B2, PAGR1, PAIP2, PAK1, PAK1IP1, PALLD, PALM2, PALM2AKAP2, PALM3, PALMD, PALS1, PAM, PAN2, PANK2, PAOX, PAPOLA, PAPSS2, PAQR3,
PAQR4, PARAIL, PARD3, PARD3B, PARD6G, PARG, PARGP1, PARN, PARP1, PARP10, PARP2, PARP6, PARP8, PARS2, PARVA, PASK, PATJ, PATL1, PATL1-DT, PAWR, PAWRP1, PAX1, PAX6, PAXBP1-AS1, PBRM1,
PBX2, PBX3, PBXIP1, PCBD2, PCBP1, PCBP1-AS1, PCBP2, PCCA, PCDH1, PCDHGA1, PCED1B, PCF11, PCGF1, PCGF3, PCID2, PCLAF, PCLO, PCM1, PCMT1, PCMTD1, PCMTD2, PCNP, PCNT, PCNX1, PCNX2
